# Paget disease of the breast

Organism: Homo sapiens
Source: Enrichr library Rare Diseases AutoRIF ARCHS4 Predictions
Set type: genes associated with a disease
Resource: https://amp.pharm.mssm.edu/geneshot/

Genes (200):
NOP9, PES1, LAMP1, ACTN4, SLC1A5, GATAD2A, GIPC1, MYO1D, LMNA, EIF4G1, SLC39A7, GCN1, FURIN, SLC4A2, JUP, CPT1A, TPD52L2, PXN, MST1R, PTBP1, GNB2, OGDH, TBC1D9B, MYH9, RAB5C,
PRKCSH, LAD1, KRT19, NHSL3, SCAF1, RAB25, DIAPH1, RNPEP, AKT1S1, SEPTIN9, PCNX3, SPINT1, GAK, HDLBP, TAOK2, KDM2A, UBE2Z, PHRF1, CDC42BPG, LRP5, HNRNPL, PIEZO1, GANAB, INPPL1, P4HB,
CNOT12, AKT1, SMG5, FBRS, MYBBP1A, GAA, ADAM15, PLCB3, CAPN1, CORO1B, CDH1, SEC61A1, NCOR2, RXRA, LRRC59, DNM2, EIF3B, OGFR, DLST, SERINC2, APH1A, MOGS, RAB1B, MYH14, TMEM127,
MINK1, HDGF, CAPNS1, EIF4H, SRPRA, NACC1, ATXN2L, AP1B1, BLTP2, ESRRA, ISY1-RAB43, SART1, RARG, RPS6KA4, SCRIB, ZBTB42, EML3, PKM, TMBIM1, MYO1C, VARS1, PLXNB2, NPLOC4, ST14, IRAK1,
ADRM1, GRINA, UPF1, WDR1, FLII, PKP3, PRPF19, CENPB, TMEM250, KIAA2013, SSH3, SACK1H, ZDHHC5, MLEC, EPS8L2, MAPKAPK2, NELFB, SUPT6H, PPP6R1, PACSIN2, ELMO3, CERS2, CLPTM1, FHOD1, BAG6,
NUCB1, CTNND1, ANXA11, SMARCD2, ERF, TJP3, ABCC1, SLC2A4RG, SBNO2, HNRNPUL1, WDR81, U2AF2, ESRP2, CARM1, TMEM63B, SDF4, PRRC2A, KDM5C, PTPA, INCENP, RAD23B, ITPR3, RANGAP1, REXO1, RRBP1,
TMEM214, CLUH, XAB2, F11R, INTS1, MAZ, ARHGEF5, SLC9A1, RAB35, TRAF7, INF2, SDC1, CAPN15, PNPLA6, LSR, SLC27A4, TRIM28, EPN3, ARHGEF16, MGAT4B, PSMD3, PRSS8, TACSTD2, NIBAN2, LGALS3BP,
SURF4, ANKRD52, DHX37, CANT1, KLF16, LRP10, DDX54, CLDN7, ERGIC1, EHD4, ANAPC2, SEC16A, CHMP4B, ZNF598, PRSS22, LASP1, ABCD1, BCL9L, SZRD1, ZNF865, CEP170B, FAM120A, MAFK, MGAT1, CALR
